# PMC3061251__F1

Organism: Homo sapiens
Source: Harmonizome dataset PFOCR Pathway Figure Associations 2024
Set type: pathway
Association: protein-pathway associations extracted from figures in published literature
Measurement: association by literature curation

Viral infection triggers the IFNB signal transduction pathway of the host innate immune system, activating the antiviral state (Pathway Figure Optical Character Recognition, )

Genes (10):
STAT2 IFNAR1 TYK2 TEK STAT1 TANK IFNAR2 ELF2 JAK1 TLR3

Study: PMC3061251
Link: https://pfocr.wikipathways.org/figures/PMC3061251__F1.html
